Phenotype: abnormal folic acid level
Species: Mus musculus
Database: Mouse Genome Informatics, Mammalian Phenotype annotations of single-gene genotypes
Description: any anomaly in the concentration of the vitamin B family member that stimulates the hematopoietic system, is present in the liver and kidney and is found in mushrooms, spinach, yeast, green leaves, and grasses, and is used in the treatment and prevention of folate deficiencies and megaloblastic anemia
Identifier: MP:0011230
Synonyms: abnormal vitamin B9 level; abnormal vitamin M level
Parent terms: is a abnormal vitamin level; is a abnormal amino acid derivative level

Genes whose perturbation gives this phenotype (8):
- Aldh1l1 (aldehyde dehydrogenase 1 family, member L1): Aldh1l1<tm1a(KOMP)Wtsi>/Aldh1l1<tm1a(KOMP)Wtsi> PMID:31624291
- Aldh1l2 (aldehyde dehydrogenase 1 family, member L2): Aldh1l2<tm2e(KOMP)Wtsi>/Aldh1l2<tm2e(KOMP)Wtsi> PMID:33168096
- Dhfr (dihydrofolate reductase): Dhfr<orana>/Dhfr<orana> PMID:26830229; Dhfr<orana>/Dhfr<+> PMID:26830229
- Folr1 (folate receptor alpha): Folr1<tm1Fnn>/Folr1<tm1Fnn> PMID:15705887; Folr1<tm1Fnn>/Folr1<+> PMID:15705887
- Gldc (glycine decarboxylase): Gldc<Gt(EUCG0001d02)Hmgu>/Gldc<Gt(EUCG0001d02)Hmgu> PMID:25736695
- Mthfd1 (methylenetetrahydrofolate dehydrogenase (NADP+ dependent), methenyltetrahydrofolate cyclohydrolase, formyltetrahydrofolate synthase): Mthfd1<tm1.1Rzn>/Mthfd1<+> PMID:23704330
- Mthfs (5, 10-methenyltetrahydrofolate synthetase): Mthfs<Gt(RRK291)Byg>/Mthfs<+> PMID:22303332
- Slc25a32 (solute carrier family 25, member 32): Slc25a32<em2Liliu>/Slc25a32<em2Liliu> PMID:35727412; Slc25a32<em3Liliu>/Slc25a32<em3Liliu> PMID:35727412
